# signal sequence binding (GO:0005048)

Organism: Caenorhabditis elegans
Source: WormEnrichr library GO Molecular Function 2018
Set type: genes annotated to a Gene Ontology molecular function

Genes (17):
- erd-2.2 (ER lumen protein-retaining receptor erd-2.2)
- T16G12.6 (Exportin-T)
- C47G2.3 (Mitochondrial import inner membrane translocase subunit tim-22)
- imb-1 (Importin N-terminal domain-containing protein)
- timm-23 (Mitochondrial import inner membrane translocase subunit TIM23)
- npp-14 (Nuclear pore complex protein 14)
- imb-3 (Importin N-terminal domain-containing protein)
- npp-10 (Nuclear pore complex protein Nup98)
- npp-7 (RanBP2-type domain-containing protein)
- tomm-20 (Mitochondrial import receptor subunit TOM20 homolog)
- ima-1 (Importin subunit alpha-1)
- sec-61.A (Translocon Sec61/SecY plug domain-containing protein)
- imb-2 (Importin N-terminal domain-containing protein)
- F32B4.2 (Peroxisome biogenesis protein 3-2-like)
- prx-5 (TPR_REGION domain-containing protein)
- erd-2.1 (ER lumen protein-retaining receptor erd-2.1)
- tsr-1 (Xpo1 domain-containing protein)
